NEUROD1 (neuronal differentiation 1)
Homo sapiens, ChEA3 tissue library, liver

Content: genes co-expressed with the factor in samples of this tissue

Co-expressed genes (300):
RPSAP48 LRRC69 KCNJ2 NEUROD2 RPS6KA6 PRRG3 NCALD KCNJ3 CNNM2 FGF23 SINHCAFP3 RP11-38O23.4 BTBD9 SIX3 GJD2 SLITRK4 RP11-179A10.2 RAB12 RP11-628J14.1 TNIP3 RP4-569D19.5 PCDHGA10 CRBN SLA2 BTN3A2
STMP1 BANK1 GNG11 SVIP CAMTA1 GP5 AC006509.7 CCDC175 PTCRA LYPLAL1 SLITRK2 TNNC2 PF4 PSG2 MPIG6B TMEM40 RP11-1180F24.1 MARCKSL1P2 RBX1 TTC33 LY6G6F PPBPP2 GP9 AC007906.1 CMTM5
ENKUR BEND2 GUCY1B1 LIMS1 CAVIN2 TREML1 TRBV7-5 ZNF271P LYPD4 ACRBP F13A1 NDUFA5 GRAP2 CD226 RP3-370M22.8 RGS10 IL5RA WHAMMP2 CCL5 FAM81B CFAP161 SELP AP000705.8 GLYATL1P1 ACCSL
RP11-142C4.5 PDE6H PIP4P2 MED12L SH3BGRL SCGB1C2 GNG8 AGBL5 TRAPPC3L CXCR2P1 TLK1 ARMC3 NT5C3A GP6 CLK3P2 SHOX GP1BA PTP4A2P2 SKAP2 SH3BGRL2 NRGN ANKRD55 ALOX12 METTL21EP AKAP19
DNM3 LMOD3 BPIFB3 SPX PXT1 VN1R110P ZNF121 E2F6P4 SLC60A2P1 ELOVL7 ZFAND1 PRR29 NT5C3AP1 TUBB1 TMC1 TRPC2 LGALS12 H2AC6 P2RY12 RP11-142C4.4 MLH3 SRSF6 ITGA2B MAP3K7CL RRM2P3
NAT8B DYTN RARRES2P4 DDX11L1 RGS6 TPT1P4 ZNF185 TUBA8 RP11-578F21.9 CMC2 GGTA1P FRMD3 RD3L TLR5 DAPP1 CCT6A3P GDPGP1 PIP4K2A PHACTR1 GPR55 SLC18A2 TM6SF1 RP11-550F7.1 UBXN11 TNFSF13B
CPNE5 GLYATL1P2 INKA1 RGS18 EFHC2 RAB4A PLA2G12A DPP6 MAX MPL RAB37 NDUFAF4 WHAMMP3 PTGES3L AC073055.2 HNRNPA1P40 C12orf76 CTD-3214H19.16 FTH1P20 PF4V1 CCT6A2P PRKAR2B TRBV7-2 PVALB OR2B6
TRAPPC2 MTHFD2L RPL23AP37 ATL1 TRBV7-4 OR2B2 GP1BB SCFD2 KIF2A ASS1P1 SCGB1C1 HACD4 PLAAT1 MORC1 TRBV5-4 AL356053.1 PPBP TDRD12 FAM30C LPAR4 CATSPER1 PCP2 TMEM91 RNF212B LSMEM1
ESAM TRBV28 OST4 MARCHF2 TP53TG3D AP1S2 RNF168 ZNF438 PRUNE1 DDX11L9 PLEKHA8P1 MIR1199 RP11-420K14.3 GSTA6P PCNP MMD LANCL3 DERA UBE2W PSTPIP2 MTURN SRSF8 SNAP23 LY6G5C RNASEK-C17orf49
STON2 ARHGAP18 ARL6IP5 DDX11L16 JSRP1 SMIM5 KCNMB1 LOXHD1 FOXP1 BET1 OR2L13 FYB1 DIMT1 MAGOHB P2RX1 FKBP1C MAFF HDIP1 TXNL4B PDCD10 RSPH14 CYP2F2P CNTD1 AF146191.1 NEXN
NCBP2L CAPZA2 SLC8A3 CPNE4 CETN4P MCUR1 DDX11L2 BEX3 CARD16 EMC3 TBPL1 CCR4 KIF28P WFDC3 SNN H1-6 RSU1 RAP2B ROPN1L CARD19 NDUFAF3 HEPACAM TMEM140 TRAPPC1 SLFN14
NIPSNAP3B GLYATL2 LY6G6D GLA IL25 AP003068.18 ITGB3 PTGS1 ARPC1B RP11-354K4.1 CTD-3092A11.1 SLITRK5 YPEL5 RP11-154D6.2 TRIM13 RSPH9 TMSB15A DGKG AQP10 AC097711.1 MAPRE2 SLC6A4 MFSD1 CABP5 RP11-578C11.2
